Set: Gangliosidosis Gm1
Species: Homo sapiens
Database: Harmonizome dataset DisGeNET Gene-Disease Associations
Description: OMIM mapping confirmed by DO. [SN]. (Human Disease Ontology, DOID_3322)
Link: https://www.disgenet.org/browser/0/1/0/C0085131
Set type: disease
Association: gene-disease associations curated from genetic association studies
Measurement: genetic association by data aggregation from genome-wide association and other genetic association studies

Genes (13):
- ABCB7 (ATP binding cassette subfamily B member 7)
- APP (amyloid beta precursor protein)
- ARSA (arylsulfatase A)
- CHIT1 (chitinase 1)
- CTSA (cathepsin A)
- CYP2U1 (cytochrome P450 family 2 subfamily U member 1)
- DDHD2 (DDHD domain containing 2)
- GLB1 (galactosidase beta 1)
- NEU1 (neuraminidase 1)
- PEX16 (peroxisomal biogenesis factor 16)
- SGCG (sarcoglycan gamma)
- SMPD1 (sphingomyelin phosphodiesterase 1)
- TMPPE (transmembrane protein with metallophosphoesterase domain)
